# GO0048730 epidermis morphogenesis

Organism: Mus musculus
Source: miEAA, miRWalk GO mature

microRNAs (12):
- mmu-miR-1a-3p
- mmu-miR-758-3p
- mmu-miR-133a-3p
- mmu-miR-340-5p
- mmu-miR-541-5p
- mmu-miR-324-3p
- mmu-miR-124-3p
- mmu-miR-181a-5p
- mmu-miR-31-5p
- mmu-miR-301b-3p
- mmu-miR-145a-5p
- mmu-miR-136-5p
